FEV (FEV transcription factor, ETS family member)
Homo sapiens, ChEA3 tissue library, upper GI

Content: genes co-expressed with the factor in samples of this tissue

Co-expressed genes (300):
APOBEC1, KCNK16, CASR, TRIM40, MBOAT4, MUC1, TAAR1, GAST, MKNK2, MUC13, CHGA, MROH3P, SLC44A4, GKN1, ICAM1, KRTAP5-5, TMEM82, HKDC1, SLC45A2, PVR, OR2I1, CLRN3, HLA-A, CTB-88F18.3, TMBIM1,
HCN4, CD24P4, SLC35D3, WFDC10B, RND1, TMEM256P2, VIL1, TNIP1, SERPINB7, ERGIC1, LRRC8A, MISP, CTSE, FAHD2P1, IL22RA1, DDC, SUCNR1, CDKN1A, GPR142, HLA-B, SLC7A7, NPPB, IL17C, OR2W3, GJB1,
RP11-152C15.1, B2M, PRSS1, SQSTM1, SEMA7A, RP13-1056D16.2, LAMC2, SEMG1, YWHAQP6, TM4SF1, SERPINE1, INAVA, GPRC5A, NKX6-3, KRT8, RP11-10L12.1, IGKV1OR-2, TUFT1, CTBP2P4, ST14, CRYBA2, KRT39, ACTG1, MYO5B, KPNA7,
RP11-815I22.1, VDAC1, PDGFB, FSTL3, ZMYND15, ANXA3, PDX1, C1orf116, CLIC5, GPAT4, IL32, ITGA2, MGLL, TXNRD1, AC005351.1, GCNT3, SEL1L3, TRIM16, PDCD1LG2, TSPAN8, RP11-40A7.2, ACSL5, RFPL4A, SLC6A19, CDH1,
GPR148, GOLM1, SERPINB2, TNFRSF10B, TEX38, CDHR5, XXBAC-BPG116M5.17, RP11-460E7.9, RP11-670E13.3, C3orf36, SCGB2B3P, MYL12A, ACTBL2, PMEPA1, FBLIM1, CAP1, RP11-507K13.6, C1QL3, MMP3, BTNL3, AC092066.6, ABHD2, NCEH1, MEP1A, CYP2C18,
JOSD1, RP1-102G20.4, WDR1, GIP, KRT8P43, MUC3A, PRSS46P, GUCA2B, APOC3, GSTM3P1, DMBT1, PSAP, WWC1, ENPP7, CLDN2, CGN, AOC1, IGHV5-78, CNN2, RP11-516A11.1, AKR1C3, RP11-725G5.3, CTC-398G3.1, RP11-356M20.1, SI,
TSPAN1, RETSAT, TMC6, C11orf91, LSM3P2, PRSS3P2, REN, NEDD9, CDH17, CLCA1, RP11-27I1.6, ACE2, TMPRSS2, PGCKA1, RP11-647O20.1, ISX, F11R, HLA-C, SOX14, SLC26A5, APOA4, RP11-386M24.5, NR1I2, KCNK5, USH1C,
FYTTD1P1, PLAUR, TUBB4BP2, IL4, CYP2S1, TNFRSF21, PTPRF, IFI27, SEC14L2, SDCBP2, MOGAT2, GPX2, RP11-90O23.1, NFKB2, KIF12, PPIAP16, BIRC3, PTTG1IP, RP11-488L18.3, CCND1, IGHVIII-76-1, ITPR3, RP11-18M17.1, HNF4A, RP11-813P10.2,
ZFP57, NKX2-5, LASP1, LL0XNC01-16G2.1, CTNNA1, NR1H4, ITGB5, MYL12B, RP11-100N3.2, RP6-166C19.22, UBD, RP5-1115A15.2, MAPKAPK2, SLC2A6, RBP2, ZFAND6P1, TNPO1P1, RPS17P15, KRT18P16, NPY4R2, LDLR, TNFAIP2, FZD5, SLC6A14, RP11-60C6.3,
HNRNPCP10, RP11-143N13.3, OR7D1P, LBH, AQP12B, CDKN2B, RPS26P49, RP11-336N8.1, RP11-1072C15.7, CDCP1, PIP4K2C, PIEZO1, IMMP1LP3, AC025750.7, OR2A2, ZNRF4, EPS8L3, ANPEP, RP11-609L23.2, RHOF, GNAI2P2, EEF1B2P5, HAO1, PEDS1, CNN2P1,
SPMAP1, GPA33, MYO1A, RP11-474C8.3, RP11-142L4.2, FAM47E-STBD1, OR52N4, RP11-497J7.1, FA2H, NTN4, OR11H1, MTTP, VTCN1, IL13RA2, CTC-461H2.3, RPL34P3, CTD-2224J9.8, KRT18P8, RP11-350E12.6, RP11-25P11.2, HIGD1AP14, OR10R3P, CLDN18, TOM1L1, NAP1L4,
KRT18P46, VN2R1P, RIPK3, LL0XNC01-240C2.1, RP11-589M4.2, TMPRSS3, RPL13AP, SLC16A14P1, MFSD2A, FABP1, FLNB, HLA-U, ALDOB, GPS2P1, RP13-266I11.1, ANGPTL4, EIF3LP3, ENC1, APP, NPM1P42, COX5BP2, CTD-2313N18.8, ANKRD1, SLC37A1, RP11-115D7.3
